Organism: Homo sapiens
Source: miEAA, miRTarBase mature

microRNAs (1):
hsa-miR-124-3p

microRNA set: SRBD1
